# actin cytoskeleton

Organism: Candida dubliniensis CD36
Source: Gene Ontology annotations
Aspect: cellular component
Evidence codes: IEA electronic annotation

The part of the cytoskeleton (the internal framework of a cell) composed of actin and associated proteins. Includes actin cytoskeleton-associated complexes.

Genes annotated directly (1):
- COF1 (cofilin): located in, IEA

Further genes annotated to more specific terms (44):
CDC3, BMH1, ARP2, MLC1, SEC8, ACT1, MYO2, ABP1, SAC6, DBF2, GSC1, CMD1, CD36_35180, RAS1, CDC12, ARC18, CDC10, CD36_13040, ACF2, CDC14, XOG1, TPM2, RGD1, CST20, ENG1,
MYO5, RVS167, TPD3, MYO1, DNM1, HOF1, IQG1, CRN1, CD36_06270, BNI1, CSC25, CD36_41840, CD36_16250, CDC42, CNA1, CHC1, CD36_21070, ARC15, CLC1

Identifier: GO:0015629
Parent terms: is a cytoskeleton
Child terms with annotated genes: dynactin complex (1); myosin complex (4); cortical actin cytoskeleton (34); actin filament bundle (3); actin body (3); mating projection actin fusion focus (9)
